# IL27RA

Organism: Homo sapiens
Source: Enrichr library BioPlex 2017
Set type: proteins that physically interact with the named protein or belong to its complex
Resource: http://bioplex.hms.harvard.edu/

Genes (27):
- ULBP3 (UL16 binding protein 3)
- MT-CO1 (mitochondrially encoded cytochrome c oxidase I)
- LOC100507680
- NRP1 (neuropilin 1)
- TNFSF9 (TNF superfamily member 9)
- PLXNB2 (plexin B2)
- DNAJC18 (DnaJ heat shock protein family (Hsp40) member C18)
- RHBDD3 (rhomboid domain containing 3)
- LENG8 (leukocyte receptor cluster member 8)
- TMX4 (thioredoxin related transmembrane protein 4)
- B4GALT5 (beta-1,4-galactosyltransferase 5)
- FNDC3A (fibronectin type III domain containing 3A)
- CANX (calnexin)
- GLMN (glomulin)
- B4GALT1 (beta-1,4-galactosyltransferase 1)
- TMX1 (thioredoxin related transmembrane protein 1)
- DEPDC1 (DEP domain containing 1)
- NDC1 (NDC1 transmembrane nucleoporin)
- SRPRA (SRP receptor subunit alpha)
- AP1G2 (adaptor related protein complex 1 subunit gamma 2)
- CDC50B (cell division cycle 50 P4-ATPase accessory subunit B)
- FGFR1 (fibroblast growth factor receptor 1)
- POTEE (POTE ankyrin domain family member E)
- PLD6 (phospholipase D family member 6)
- CELSR2 (cadherin EGF LAG seven-pass G-type receptor 2)
- LRP11 (LDL receptor related protein 11)
- GNB2 (G protein subunit beta 2)
